Organism: Xenopus tropicalis
Source: Alliance of Genome Resources disease annotations
Evidence codes: IEA electronic annotation

Associated genes (1):
- chrnd (cholinergic receptor, nicotinic delta): implicated via orthology, IEA based on CHRND (Hsa)

Disease: congenital myasthenic syndrome 3C
A congenital myasthenic syndrome characterized by autosomal recessive inheritance of postsynaptic neuromuscular junction defects, low amplitude of the miniature endplate potential and current, and early-onset muscle weakness that has material basis in compound heterozygous mutation in the CHRND gene on chromosome 2q37.
Identifier: DOID:0110664
Synonyms: CMS3C; congenital myasthenic syndrome 3C associated with acetylcholine receptor deficiency
Parent terms: is a autosomal recessive disease; is a congenital myasthenic syndrome
